GO term: positive regulation of bleb assembly
Species: Xenopus laevis
Database: Gene Ontology annotations
Description: Any process that activates or increases the frequency, rate or extent of bleb assembly.
Identifier: GO:1904172
Synonyms: positive regulation of cell blebbing; up regulation of bleb assembly; up regulation of cell blebbing; up-regulation of bleb assembly; up-regulation of cell blebbing; upregulation of bleb assembly
Parent terms: is a positive regulation of plasma membrane bounded cell projection assembly; is a regulation of bleb assembly
Regulates: positively regulates bleb assembly
Aspect: biological process
Evidence codes: ISS sequence or structural similarity

Genes annotated directly (1):
- anln.L (anillin, actin binding protein L homeolog): acts upstream of or within, ISS
